Organism: Homo sapiens
Source: Enrichr library Rummagene signatures
Set type: gene sets mined from supplementary tables of open-access papers
Resource: https://rummagene.com/

Labelled up (56):
ACACA ADAMTS19 AHCTF1 ANKHD1 ANKHD1-EIF4EBP3 ARFGEF2 ATXN7L3 BRD4 BSG CCDC85C CYTH1 DHX35 DIDO1 GATAD2B GLB1 KLHDC2 LAMP1 LRP1B MED1 MED13 NCOA2 NOTCH1 P2RY6 PAPOLA PIP4K2B
PPP1R12A PREX1 RAB22A RARA RPL38 RPS6KB1 RRM2 RSBN1 SCNN1A SELENOW SKA2 SLC39A1 SMARCA4 STARD3 STX16 SULF2 SUMF1 TATDN1 TBC1D31 TOB1 TP53RK TPD52 TPD52L2 TRPC4AP URGCP
USP32 USP6 VAMP1 VAPB VAX2 ZMYND8

Gene list: PMC4445815-13073 2015 167 MOESM3 ESM.xlsx-SOAPfuse - Edgren-up Gene
Study: PMC4445815
